Gene set: H3K36me3 bronchial epithelial cell hg19
Species: Homo sapiens
Database: Enrichr library ENCODE Histone Modifications 2015
Set type: genes marked by a histone modification in a cell type, from ChIP-seq
Resource: http://genome.ucsc.edu/ENCODE/downloads.html

Genes (1681):
AARS2, AASDHPPT, AATF, ABCB6, ABCF2, ABHD11, ABT1, ACADVL, ACIN1, ACKR4, ACOT2, ACTB, ACTG1, ADAMTS13, ADCY3, ADCY9, ADM, ADM2, ADM5, AGER, AHSA1, AKR1C1, AKR7A2P1, ALAS1, AMDHD2,
ANAPC15, ANAPC2, ANKRD30BL, ANXA2, AOC2, AP1G2, AP4M1, AP5B1, AP5S1, APBA3, APBB3, APEH, APH1A, APOBEC3C, APRT, ARF1, ARF5, ARF6, ARFGAP1, ARFGAP2, ARFIP2, ARFRP1, ARHGAP21, ARHGAP30, ARHGAP35,
ARHGDIA, ARL4D, ARL6IP4, ARL8A, ARMCX3, ARRDC1-AS1, ARRDC4, ARSA, ASCC3, ATF4, ATF5, ATG4B, ATP5ME, ATP6V1H, ATXN7L3, ATXN7L3B, AUP1, AURKAIP1, AURKAP1, B3GALT4, B3GALT6, B4GALT3, B9D1, BABAM1, BACE1-AS,
BACH1, BAD, BAG1, BAK1, BANF1, BAP1, BAX, BCKDK, BCL2L1, BCL2L2, BCL2L2-PABPN1, BCL3, BCL7C, BET1L, BHLHE40, BICDL1, BICDL3P, BIN3, BLOC1S2, BRD1, BRMS1, BSDC1, BTBD19, BTD, BTG1,
BTG2, BTN2A1, BZW1, C10orf95, C11orf68, C18ORF21, C18orf32, C1orf116, C1orf122, C1orf52, C21orf91-OT1, C2orf76, C3orf18, C6orf163, C6orf62, C7orf25, C8orf33, C9orf43, CA2, CALM3, CALR, CAPNS1, CASKIN2, CATSPER4, CATSPERG,
CATSPERQ, CAV1, CAV2, CBLN3, CBR1, CBX4, CBX5, CCDC137, CCDC61, CCDC71, CCL20, CCN1, CCNG2, CCNL2, CD24, CD2BP2, CD63, CD68, CD9, CDC42EP1, CDC42SE1, CDCA5, CDIPT, CDK2AP2, CDK4,
CDK9, CEBPB, CEBPD, CELSR1, CENPB, CES2, CFAP251, CFAP57, CFL1, CHAC1, CHCHD5, CHKB, CHKB-CPT1B, CHML, CHMP2A, CHMP5, CHPF2, CHTF18, CIAO1, CIAO2B, CIAO3, CIRBP, CIRBP-AS1, CITED2, CLASRP,
CLDN15, CLDND1, CLHC1, CLP1, CLPTM1L, CNOT12, CNOT2, CNPPD1, CNTF, COA6, COMMD6, COPS7A, CORO1B, COX5B, COX7A1, COX7C, CPT1B, CRB3, CROCCP2, CSAD, CSK, CSKMT, CSNK1A1, CSNK1D, CSTB,
CSTF2T, CTSL, CXCL2, CYB561D1, CYB5R1, CYC1, CYCSP52, CYTH2, DANCR, DAPK3, DAZAP2, DBI, DBNL, DCTPP1, DCXR, DDAH2, DDI2, DDIT4, DDX51, DDX56, DELE1, DENND2D, DENR, DERL1, DGCR11,
DHRS1, DHRS4-AS1, DIDO1, DLG4, DMAC2, DMWD, DNAH3, DNAJB1, DNAJB2, DNPEP, DPH2, DPH3P1, DPRXP4, DQX1, DRAP1, DSE, DUS1L, DUS3L, DUSP1, DUSP12, DUSP23, DUSP3, DUSP6, DUSP7, DYNLT4,
DYRK1B, E2F4, E2F6, EBLN2, EBNA1BP2, ECM1, EEF1A1, EEF1AKMT3, EEF1B2, EEF1G, EEF2, EFNA1, EFNA4, EFS, EGLN2, EGR1, EID3, EIF1, EIF1AD, EIF2B4, EIF3F, EIF3I, EIF3K, EIF4A2, EIF4A3,
EIF4EBP3, EIF4G2, EIF5, EIF6, ELAC2, ELF3, ELL2, ELMO3, EMC10, EMD, ENOPH1, EPB41L4A-AS1, EPPK1, EPS8L2, ERAL1, ERCC3, ERG28, ERGIC3, ERRFI1, ESRP1, ESRRA, EWSR1, EXOC7, EXOC8, EXOSC2,
EXOSC3, EXOSC4, EXOSC6, F3, FABP5, FAM174C, FAM193A, FAM229B, FAM32A, FAM50A, FAM89B, FAT2, FAU, FBRS, FBXL6, FBXL9P, FBXO2, FBXO22, FBXO22-AS1, FBXO45, FBXO6, FBXW5, FCER1G, FDXR, FEM1B, FERMT3,
FGFRL1, FHDC1, FIBP, FIRRM, FKBP8, FLJ40852, FLJ42393, FN3K, FOS, FOSL2, FOXD2-AS1, FOXO3B, FPGS, FSCN3, FSTL3, FTH1, FTSJ3, FXYD3, FYB1, FZD5, GABARAP, GABARAPL2, GABPB1, GADD45A, GADD45B,
GAPDH, GAPVD1, GARIN5A, GAS5, GAS8-AS1, GATC, GDF15, GET3, GFER, GFUS, GGA3, GGT6, GIGYF1, GJB2, GJB4, GJB5, GJC2, GNL3, GNPTG, GPAA1, GPN2, GPR137, GPS1, GPS2, GPX1,
GPX2, GPX8, GRAMD2A, GRINA, GRN, GSDMB, GSTK1, GSTO2, GSTP1, GTF2F1, GUK1, GZF1, H2AZ1, H3-3B, H3C6, HACL1, HAPSTR1, HBEGF, HCFC1R1, HCG25, HDAC11, HDHD3, HECTD3, HERPUD1, HERPUD2,
HES1, HES2, HILPDA, HLA-E, HMGB2, HMGN1, HMGN2, HMGN4, HNRNPA1, HNRNPA1P10, HNRNPAB, HNRNPD, HNRNPDL, HNRNPU, HOOK2, HPS1, HPS6, HRAS, HSH2D, HSP90AB1, HSP90AB4P, HSP90B1, HSPA5, HSPA8, HSPB1,
HTRA2, HUS1, HUS1B, HYPK, ID1, ID3, IDH3G, IER3, IER5, IFI27L2, IKBKG, IL1B, IL1R1, IL1RN, IL20RB, IL4I1, IMP4, IMPDH2, INAFM1, INF2, INKA1, INTS15, IPO4, IRAK1, IRF2BP2,
IRF6, IRS1, ISCU, ITGA3, ITPRIP, ITPRIPL2, IZUMO1, JAML, JMJD4, JMJD8, JUN, JUNB, KAT14, KAT5, KBTBD3, KBTBD4, KCNJ14, KCTD4, KDM6B, KHNYN, KIAA0930, KLC1, KLF4, KLF5, KLHDC4,
KLHDC8B, KLHL9, KMT2D, KMT5C, KRT10-AS1, KRT15, KRT16, KRT17, KRT18, KRT19, KRT5, KRT6A, KRT7, KRT8, KRTCAP3, LAG3, LAMTOR1, LAT, LCAT, LCMT2, LCOR, LDHA, LEAP2, LHB, LIAS,
LIME1, LIMK1, LINC00273, LINC00294, LINC02210, LINC02878, LINC03124, LITATS1, LOC100128071, LOC100128338, LOC100128361, LOC100128398, LOC100129361, LOC100129726, LOC100129917, LOC100130275, LOC100130348, LOC100130357, LOC100130581, LOC100130705, LOC100130899, LOC100131096, LOC100131193, LOC100144603, LOC100189589,
LOC100190939, LOC100233209, LOC100287042, LOC100288123, LOC100289511, LOC100335030, LOC100505624, LOC100505666, LOC100505815, LOC100505894, LOC100506012, LOC100506046, LOC100506314, LOC100506321, LOC100506469, LOC100506472, LOC100506548, LOC100506649, LOC100506713, LOC100506930, LOC100527964, LOC100630918, LOC144438, LOC148189, LOC148413,
LOC254100, LOC256880, LOC284009, LOC284080, LOC284385, LOC284801, LOC285456, LOC388796, LOC401320, LOC401588, LOC641467, LOC644248, LOC646862, LOC728643, LOC729799, LOC730227, LOC93622, LRRC24, LRRC37B, LRRC4, LRRC59, LRRN4CL, LRSAM1, LSR, LTBR,
LYSET, LZTR1, MAB21L2, MAF1, MAMDC4, MAN2A2, MAN2B1, MAN2C1, MANF, MAP1S, MAP4K2, MAPDA, MAPK13, MARS1, MAT2A, MATN1, MBD1, MCL1, MCM7, MCM9, MDFI, MDM4, MED10, MED11, MED17,
METRN, METTL1, METTL18, MICALL1, MIF, MIF-AS1, MIF4GD, MIR103A2, MIR103B2, MIR106B, MIR107, MIR1224, MIR1228, MIR1229, MIR1231, MIR1236, MIR1237, MIR1238, MIR1248, MIR1249, MIR125A, MIR1266, MIR1282, MIR1291, MIR1292,
MIR1304, MIR1306, MIR1322, MIR135A1, MIR141, MIR144, MIR1469, MIR150, MIR1539, MIR17, MIR181A1, MIR181A2, MIR181B1, MIR181B2, MIR182, MIR186, MIR18A, MIR1910, MIR1914, MIR195, MIR197, MIR1976, MIR198, MIR19A, MIR19B1,
MIR200A, MIR200B, MIR200C, MIR203A, MIR203B, MIR205, MIR205HG, MIR20A, MIR21, MIR210, MIR210HG, MIR22, MIR22HG, MIR23A, MIR23AHG, MIR23B, MIR24-2, MIR25, MIR26A2, MIR26B, MIR27A, MIR2861, MIR29A, MIR29B1, MIR302A,
MIR302B, MIR302C, MIR302D, MIR3064, MIR30C1, MIR30E, MIR31, MIR3124, MIR3126, MIR3130-1, MIR3130-2, MIR3138, MIR3162, MIR3189, MIR3190, MIR3191, MIR3193, MIR324, MIR328, MIR33A, MIR33B, MIR34A, MIR3605, MIR3609, MIR3614,
MIR3618, MIR3619, MIR3620, MIR3648-1, MIR3652, MIR3654, MIR3658, MIR367, MIR3687, MIR3912, MIR3916, MIR3940, MIR3944, MIR3960, MIR4253, MIR4257, MIR4260, MIR4263, MIR4273, MIR429, MIR4292, MIR4326, MIR4426, MIR4449, MIR4458,
MIR4482, MIR4517, MIR451A, MIR451B, MIR452, MIR4530, MIR4531, MIR4637, MIR4644, MIR4647, MIR4648, MIR4653, MIR4656, MIR4657, MIR4658, MIR4664, MIR4667, MIR4668, MIR4680, MIR4685, MIR4688, MIR4690, MIR4691, MIR4695, MIR4700,
MIR4701, MIR4706, MIR4709, MIR4712, MIR4721, MIR4723, MIR4726, MIR4728, MIR4730, MIR4732, MIR4743, MIR4745, MIR4746, MIR4749, MIR4754, MIR4757, MIR4761, MIR4763, MIR4800, MIR4802, MIR497, MIR5047, MIR548AA1, MIR555, MIR590,
MIR593, MIR612, MIR614, MIR621, MIR630, MIR634, MIR637, MIR645, MIR663A, MIR663B, MIR664A, MIR671, MIR7-1, MIR718, MIR762, MIR769, MIR877, MIR92A1, MIR93, MIR937, MIR943, MIR99B, MIRLET7A1, MIRLET7A3, MIRLET7B,
MIRLET7D, MIRLET7E, MIRLET7F1, MIRLET7G, MKNK2, MLF2, MLLT11, MLST8, MLX, MOAP1, MPI, MPP3, MPST, MPV17L2, MPZL2, MRFAP1, MRFAP1L1, MRGBP, MRPL11, MRPL15, MRPL20, MRPL28, MRPL3, MRPL36, MRPL39,
MRPL41, MRPL43, MRPL46, MRPL49, MRPL50, MRPL51, MRPL55, MRPL9, MRPS11, MRPS12, MRPS16, MRPS17, MRPS2, MRPS26, MRPS7, MSH4, MT1X, MTCL2, MTHFD2L, MTRNR2L1, MUM1, MUS81, MUTYH, MVB12A, MYBBP1A,
MYC, MYL5, MYL6, MYPOP, N4BP2L2, NACA, NAT14, NAXE, NBPF10, NBPF15, NCAPD2, NDOR1, NDUFA7, NDUFS1, NDUFS3, NDUFV1, NEAT1, NECTIN1, NELFB, NEU1, NFKBIA, NGDN, NGLY1, NHP2, NIFK,
NKIRAS1, NLRP1, NNAT, NOC4L, NOL6, NOP10, NOP16, NOP53, NOP56, NOP9, NOTCH1, NPM1, NPPA-AS1, NR1H2, NR2C2AP, NRN1L, NSMF, NSUN4, NSUN5, NTMT1, NUB1, NUCB1, NUCLEOLIN, NUDT16, NUDT8,
NUPR1, OAZ3, ODAD3, OGFR, OGG1, OPLAH, ORMDL2, OST4, OTUB1, OVCA2, OXA1L, OXLD1, OXSM, P2RY11, PABPC4, PACS1, PAQR7, PARK7, PCBP1, PCBP1-AS1, PCED1B, PCGF1, PCK2, PCNA-AS1, PCYT2,
PDCL, PDLIM7, PDRG1, PER1, PERP, PEX11B, PEX16, PEX26, PFN1, PGAM1, PHB1, PHF1, PHF23, PHF7, PHLDA3, PHPT1, PHYKPL, PIAS3, PIGC, PIGK, PIH1D1, PIK3C2A, PIK3C2B, PIK3R4, PIM1,
PIM3, PIR-FIGF, PITPNM1, PLAU, PLD2, PLEKHG4, PLK2, PLK3, PLP2, PLSCR3, PLXNA1, PMS2CL, POGK, POLD2, POLD4, POLE3, POLE4, POLG, POLM, POLR1C, POLR2E, POLR2H, POLR2L, POMGNT1, POP7,
PP14571, PPAN, PPAN-P2RY11, PPCS, PPDPF, PPIA, PPIB, PPIEL, PPIF, PPIL6, PPOX, PPP1CA, PPP1R15A, PPP1R15B, PPP1R3D, PPP4C, PRAG1, PRDX2, PRELID3B, PRKCSH, PRMT5, PRNP, PRPF8, PRR14, PRR22,
PRSS8, PSMB4, PSMB5, PSMB6, PSMB7, PSMB8, PSMC3, PSMC4, PSMC5, PSMD8, PTBP1, PTPRA, PTPRCAP, PURB, PYCR1, R3HCC1, RAB7A, RABGGTA, RABL6, RACK1, RAD23A, RAE1, RAN, RANBP6, RANGAP1,
RBIS, RBM15B, RBM23, RBM3, RBM5-AS1, RBM8A, RC3H1, RCE1, REEP4, RELA, RER1, RETREG2, RFNG, RFX5, RGP1, RGS2, RHBDD1, RHBDD2, RHBDD3, RHOA, RHOT2, RIC8A, RILP, RIN1, RING1,
RIOX1, RIPK1, RIPK3, RNASEH2C, RNASEK, RNASEK-C17orf49, RND3, RNF181, RNF187, RNF31, RPL10, RPL10A, RPL11, RPL12, RPL13, RPL13A, RPL13AP5, RPL14, RPL15, RPL17, RPL17-C18orf32, RPL18, RPL18A, RPL19, RPL23,
RPL23A, RPL24, RPL26, RPL27, RPL28, RPL29, RPL3, RPL30, RPL32, RPL34, RPL35, RPL35A, RPL36A, RPL36A-HNRNPH2, RPL37, RPL37A, RPL38, RPL39, RPL4, RPL5, RPL6, RPL7, RPL7L1, RPL8, RPL9,
RPLP0, RPLP1, RPLP2, RPP25L, RPS10, RPS10-NUDT3, RPS11, RPS12, RPS13, RPS14, RPS15, RPS15A, RPS16, RPS19, RPS19BP1, RPS2, RPS20, RPS21, RPS23, RPS26, RPS27, RPS27A, RPS28, RPS29, RPS3,
RPS3A, RPS5, RPS6, RPS6KA4, RPS6KB2, RPS7, RPS8, RPS9, RPSA, RPUSD1, RPUSD4, RRP7A, RSRP1, RTL6, RTL8C, S100A11, S100A14, S100A2, S100A3, S100A6, SAC3D1, SACK1H, SAMD1, SAP25, SARNP,
SARS2, SBDSP1, SBF1, SCAMP3, SCARNA11, SCARNA12, SCARNA15, SCARNA16, SCARNA21, SCARNA22, SCARNA27, SCARNA4, SCARNA5, SCARNA6, SCARNA9L, SCD, SCYL1, SDC4, SDF2L1, SDF4, SDHAP3, SDHD, SEC14L1, SELENOH, SELENOW,
SEPHS2, SERBP1, SERF2-C15ORF63, SERINC4, SERPINB1, SERPINB5, SERPINE1, SERTAD3, SET, SETDB1, SF3B4, SF3B5, SFN, SFPQ, SGPL1, SH3BGRL3, SH3BP2, SH3BP5L, SHARPIN, SHMT2, SIK1, SIKE1, SIPA1L1, SIRAL1, SIRT6,
SIRT7, SLC13A3, SLC20A1, SLC22A13, SLC25A11, SLC25A5, SLC25A5-AS1, SLC2A10, SLC33A2, SLC35A4, SLC35B2, SLC38A2, SLC39A13, SLC3A2, SLC43A2, SLC50A1, SLC52A2, SLC61A1, SLC67A1-AS, SLC6A8, SLC9A3-OT1, SLED1, SLMAP, SLMO2-ATP5E, SLPI,
SMARCD1, SMIM15, SMIM5, SMIM7, SMPD2, SMUG1, SNAI2, SNAP47, SNHG1, SNHG12, SNHG15, SNHG20, SNHG29, SNHG32, SNHG7, SNHG8, SNHG9, SNIP1, SNORA1, SNORA10, SNORA11, SNORA11B, SNORA13, SNORA16A, SNORA16B,
SNORA17A, SNORA17B, SNORA18, SNORA21, SNORA24, SNORA25, SNORA26, SNORA27, SNORA28, SNORA2B, SNORA2C, SNORA30, SNORA31, SNORA32, SNORA33, SNORA36A, SNORA36B, SNORA36C, SNORA38, SNORA3A, SNORA3B, SNORA4, SNORA40, SNORA41, SNORA44,
SNORA48, SNORA51, SNORA52, SNORA53, SNORA55, SNORA56, SNORA57, SNORA5A, SNORA5B, SNORA5C, SNORA6, SNORA60, SNORA61, SNORA62, SNORA63, SNORA64, SNORA65, SNORA66, SNORA67, SNORA68, SNORA69, SNORA70, SNORA70B, SNORA70D, SNORA70F,
SNORA71A, SNORA71B, SNORA71C, SNORA71D, SNORA71E, SNORA72, SNORA74A, SNORA75, SNORA78, SNORA7A, SNORA7B, SNORA8, SNORA80A, SNORA80B, SNORA80E, SNORA81, SNORA9, SNORD10, SNORD100, SNORD101, SNORD102, SNORD103B, SNORD105, SNORD105B, SNORD110,
SNORD117, SNORD119, SNORD12, SNORD121B, SNORD123, SNORD126, SNORD12B, SNORD12C, SNORD138, SNORD139, SNORD15A, SNORD15B, SNORD16, SNORD18A, SNORD18B, SNORD18C, SNORD19, SNORD19B, SNORD1A, SNORD1B, SNORD2, SNORD20, SNORD21, SNORD22, SNORD23,
SNORD24, SNORD25, SNORD26, SNORD27, SNORD28, SNORD29, SNORD30, SNORD31, SNORD32A, SNORD33, SNORD34, SNORD35A, SNORD35B, SNORD36A, SNORD36B, SNORD36C, SNORD37, SNORD38A, SNORD38B, SNORD41, SNORD42A, SNORD42B, SNORD43, SNORD44, SNORD45B,
SNORD46, SNORD47, SNORD48, SNORD49A, SNORD49B, SNORD4A, SNORD4B, SNORD5, SNORD51, SNORD52, SNORD54, SNORD55, SNORD56, SNORD57, SNORD58A, SNORD58B, SNORD58C, SNORD59A, SNORD59B, SNORD6, SNORD60, SNORD61, SNORD63, SNORD65, SNORD66,
SNORD67, SNORD68, SNORD69, SNORD7, SNORD71, SNORD72, SNORD73A, SNORD74, SNORD75, SNORD76, SNORD77, SNORD78, SNORD79, SNORD80, SNORD81, SNORD82, SNORD83A, SNORD83B, SNORD86, SNORD87, SNORD88A, SNORD88B, SNORD88C, SNORD89, SNORD9,
SNORD90, SNORD91A, SNORD91B, SNORD94, SNORD95, SNORD96A, SNORD97, SNORD99, SNRNP70, SNX16, SNX17, SNX18, SNX19, SNX33, SOX7, SP4, SPACA6, SPHAR, SPHK2, SPINT1, SPMIP6, SPR, SPRR1B, SPRTN, SPRYD4,
SPTBN2, SRRT, SRSF5, SRSF6, SRSF7, SRXN1, SSBP1, SSNA1, SSR3, SSR4, STARD5, STOML2, STON2, STUB1, STX4, STX5, SUMO4, SURF6, SYCE1L, SYF2, SYVN1, TACSTD2, TAF10, TAF1C, TAF7,
TARDBP, TAS2R5, TBCB, TBL2, TCF20, TCF25, TCTA, TDP2, TELO2, TENT5A, TET3, TEX22, TEX261, TFG, THAP7, THAP7-AS1, THBD, THBS1, THG1L, THOC6, TIGD2, TIMM10, TIMM10B, TIMM13, TIMM21,
TIMM8B, TINF2, TMED9, TMEM115, TMEM127, TMEM141, TMEM147, TMEM14B, TMEM14EP, TMEM161B, TMEM177, TMEM18, TMEM185B, TMEM203, TMEM208, TMEM223, TMEM234, TMOD4, TMSB10, TMSB4X, TNFRSF12A, TNFRSF25, TNS4, TOMM40, TOR1A,
TPI1, TPM1, TPT1, TRAF7, TRAPPC14, TRAPPC5, TRIAP1, TRIM28, TRIM4, TRIM56, TRMT61A, TSACC, TSC22D2, TSLIG3C, TSPYL1, TSR3, TSSC4, TSSK3, TSSK4, TST, TSTD1, TTC4, TTC41P, TTLL5, TUBA1B,
TUBA1C, TUBA4A, TUBA4B, TUBB2A, TUBB4B, TUBE1, TUFM, TWNK, TXLNA, TXN2, TXNIP, TXNL4B, TXNRD3, TYMSOS, TYRO3P, UBA52, UBA7, UBB, UBC, UBE2C, UBE2I, UBE2S, UBE3C, UBL4A, UBQLN2,
UBXN1, ULK3, UNC119, UPP1, UQCRQ, UROD, USF2, USP21, UTP14C, UTP3, VAMP2, VAMP5, VAPB, VCPKMT, VEGFA, VPS18, VTI1A, WDR13, WDR53, WDR83, WDR97, WNK4, WRAP73, XBP1, YDJC,
YIPF3, YJEFN3, YKT6, YOD1, YPEL3, YRDC, YTHDF1, ZBED10P, ZBED6, ZBTB24, ZBTB3, ZBTB37, ZBTB39, ZBTB45, ZC2HC1B, ZC3H11A, ZC3H12A, ZDHHC6, ZFAND2A, ZFAS1, ZFP36, ZFP36L2, ZFPL1, ZGPAT, ZMAT2,
ZMYND12, ZMYND19, ZNF12, ZNF134, ZNF140, ZNF181, ZNF189, ZNF195, ZNF200, ZNF205, ZNF205-AS1, ZNF211, ZNF217, ZNF226, ZNF281, ZNF302, ZNF320, ZNF34, ZNF383, ZNF394, ZNF416, ZNF429, ZNF446, ZNF496, ZNF503-AS2,
ZNF528, ZNF542P, ZNF544, ZNF550, ZNF557, ZNF558, ZNF561, ZNF593, ZNF599, ZNF606, ZNF609, ZNF626, ZNF674, ZNF696, ZNF699, ZNF721, ZNF740, ZNF768, ZNF770, ZNF773, ZNF778, ZNF785, ZNF800, ZNFX1, ZNHIT2,
ZNRD2, ZPR1, ZSCAN12P1, ZSWIM1, ZYX
